# P03107

Organism: Homo sapiens
Source: Harmonizome dataset Virus MINT Protein-Viral Protein Interactions
Set type: viral protein
Association: protein-viral protein associations from curated protein interaction studies
Measurement: association by literature curation

viral protein derived from Human papillomavirus type 16 (Virus MINT)

Genes (8):
- PATZ1 (POZ/BTB and AT hook containing zinc finger 1)
- TINAGL1 (tubulointerstitial nephritis antigen like 1)
- MAN2B1 (mannosidase alpha class 2B member 1)
- KPNA2 (karyopherin subunit alpha 2)
- TNPO1 (transportin 1)
- IPO5 (importin 5)
- GADD45GIP1 (GADD45G interacting protein 1)
- KPNB1 (karyopherin subunit beta 1)
